Disease: Symmetric Diabetic Proximal Motor Neuropathy
Species: Homo sapiens
Database: DisGeNET, all sources
UMLS: C0271673
Class: Disease or Syndrome

Score 0.3 or more (14):
- CASP3 (caspase 3)
- CAT (catalase)
- CHRM2 (cholinergic receptor muscarinic 2)
- GRM5 (glutamate metabotropic receptor 5)
- HGF (hepatocyte growth factor)
- INSR (insulin receptor)
- LEPR (leptin receptor)
- MME (membrane metalloendopeptidase)
- MMP2 (matrix metallopeptidase 2)
- MMP9 (matrix metallopeptidase 9)
- NTF3 (neurotrophin 3)
- SGK1 (serum/glucocorticoid regulated kinase 1)
- TGFB1 (transforming growth factor beta 1)
- TLR4 (toll like receptor 4)
